Organism: Homo sapiens
Source: miEAA, miRPathDB GO Biological process mature

microRNAs (1):
hsa-miR-22-3p

microRNA set: chemokine secretion
